Organism: Homo sapiens
Source: DrugCentral

Targets (4):
- ADRA1A (adrenoceptor alpha 1A): gpcr
- ADRA1B (adrenoceptor alpha 1B): gpcr
- ADRB1 (adrenoceptor beta 1): gpcr
- ADRB2 (adrenoceptor beta 2): gpcr

Compound: dilevalol
